Organism: Homo sapiens
Source: Enrichr library Rummagene signatures
Set type: gene sets mined from supplementary tables of open-access papers
Resource: https://rummagene.com/

Labelled up (155):
ACSL1 ADORA2B AKR1B1 ASNS ATP2B1 ATP6V1B2 B4GALNT1 BNIP3 BYSL CBX3 CCNA2 CCNB1 CCND3 CCNF CCT3 CCT5 CCT8 CDC123 CDC20 CDC6 CENPA CKS1B CKS2 CLN3 COPS8
CTPS1 CTSL CTSV DBI DHCR24 DTYMK EIF2S1 EMP2 ETF1 EXOSC9 FEN1 FOXM1 GCLM GET3 GGH GLO1 GNG11 GSPT1 GYG1 H2AX H2AZ1 H4C1 H4C11 H4C12 H4C13
H4C14 H4C15 H4C16 H4C2 H4C3 H4C4 H4C5 H4C6 H4C8 H4C9 HEXB HLA-DMB HMOX1 HPRT1 HRAS HSD17B10 HSPA4 HSPE1 HSPH1 IARS1 IFI30 ILF3 IPO5 KIF22 KIF2C
KPNA2 KRR1 LDLR LPIN1 LRPPRC LSS LY6E MAPKAPK3 MCM2 MCM3 MCM4 MCM7 MIPEP MRPL12 MRPS27 MRPS31 MSH2 MSMO1 MTHFD1 NAPA NARS1 NDUFA9 NDUFV1 NEDD4 NELFE
NINJ1 NPC1 NRGN NTHL1 PCLAF PDCD2 PDXK PFKM PIK3R4 PPAT PPP1R7 PPT1 PRIM1 PRIM2 PSIP1 PSMC2 PSMD14 PTGES3 PTS RANGAP1 RBMX RFC3 RFC4 RIDA RRAS2
RRM1 RRS1 RSU1 SC5D SEC23B SHMT1 SLBP SLC1A4 SLC25A11 SNRPC SNRPD3 SRSF3 SSRP1 STIP1 SUCLG1 SUMO1 TCP1 TFAM TFPI2 TFRC TKT TMPO TOP2A TUBG1 TYRO3
UBE2C UBE2G1 UPP1 USP14 YARS1

Gene set: PMC193633-gb-2003-4-7-r46-s4.xls-up C U118 A549-ADE2H1
Study: PMC193633
